GO term: cyclase activity
Species: Pseudomonas aeruginosa PAO1
Database: Gene Ontology annotations
Description: Catalysis of a ring closure reaction.
Identifier: GO:0009975
Parent terms: is a catalytic activity
Child terms with annotated genes: RNA-3'-phosphate cyclase activity (1); adenylate cyclase activity (4)
Aspect: molecular function
Evidence codes: IEA electronic annotation

Genes annotated directly (1):
- pqqE (coenzyme PQQ synthesis protein E): enables, IEA

Further genes annotated to more specific terms (5):
- cyaB (protein CyaB)
- exoY (adenylate cyclase)
- PA1211 (hypothetical protein)
- rtcA (RNA 3'-terminal-phosphate cyclase)
- cyaA (adenylate cyclase)
